Set: Lymph_node (part 4 of 5)
Species: Homo sapiens
Database: Enrichr library Jensen TISSUES
Set type: genes or proteins expressed in a tissue or cell type
Resource: http://tissues.jensenlab.org/

Genes, continued:
KDM5B, LAMP3, PCGF5, SLC22A25, BRD10, SERPINB8, UBE2R2, ZNF839, TAMM41, EPGN, TET3, H2BW1, TMEM139, SDSL, NEDD8, ANKS3, ZNF517, CD4, MXI1, CTDSP1, GMEB1, POFUT1, ASCC1, RAB31, UCHL1,
MRPS31, FOXK2, FAM27B, COL5A1, KLHL29, DLG4, RB1CC1, PLEKHF1, DRG1, ABI3, CECR2, TM2D3, AP2S1, CBX2, NRDE2, TRRAP, CWC27, MTERF1, BMP8A, PALM2AKAP2, EIF2B1, ASNSD1, SHPRH, GIN1, FAR2,
KIF20A, ATP6AP1L, PSMD1, ELF4, TMEM86B, KIF13B, CLIC1, RRP1, ZNF501, HSF1, AMN, SIPA1L3, TMEM59L, ATP1B1, RABEP1, KIF18B, TRPS1, LGR4, DUS1L, KALRN, SRD5A3, RBBP7, MTMR14, TLDC2, MIER1,
GLIPR1L2, C4orf17, ATP5MC1, PANK4, FAM47B, IBA57-DT, B4GALT2, EPHA1, SFXN3, HDHD2, MYL6B, C20orf202, PTRH1, KLC4, PLCL2, DDHD2, LPAR6, MGME1, CCL4, TIMP2, TNFRSF11B, ANG, F2, PYGL, IGFBP2,
MMP28, SPINK2, MCHR1, MGRN1, SNAPIN, GEMIN4, GART, TMSB4Y, ABCA2, SKAP2, ZNF83, NDUFA10, MN1, RGPD3, PDE9A, KLHDC8B, APEX2, TMEM222, NT5E, CRACDL, ZNF669, TRIAP1, USP16, ZSCAN22, RBM33,
ZFAND3, PIF1, CCL3L1, GPR45, PARP16, CARNMT1, RHPN2, NUP58, BBS9, PABPN1L, METTL21C, RGL1, WASH4P, HLA-E, EIF3C, ANGPTL2, RAP2B, C14orf93, ADPRH, MAPK12, CFAP20DC, EPCAM, BTG2, MUM1, NUGGC,
CHODL, CSMD2, INSL3, GMPPA, PACSIN1, USP31, SECTM1, LSMEM1, SLC16A7, TM9SF4, COL6A1, VRK2, CDC40, OGDH, NUDT14, TMEM245, LARS1, XPO7, STK39, RPL34, SLAIN1, SMYD4, NCF4, NEGR1, EIF2D,
NDUFS1, SEC24A, UNC93B1, CPN2, ICOSLG, MTFP1, S100A13, PSME3, F5H2M6, RNF157, HOMER3, STUB1, HOXD9, ACLY, LAPTM5, LYSMD3, STAB1, HAUS5, FRMPD1, OAZ3, MAGEA4, ZNF804A, TRIM49C, SLIRP, GNE,
FHIP2A, C3orf52, RASGEF1C, SLC39A11, UNC5D, P2RY13, CCDC57, SYCN, RCAN3, CGGBP1, ASB8, RANBP9, FCRL1, ADAMTS9, LILRB4, TMEM263, ARSG, KCMF1, ATP9B, PNKP, ZNF398, PFDN2, ANKRD33B, RHEBL1, EBF4,
MRPS28, ZNF543, TRA2B, KPNA7, KIF21A, TRPM4, TIMM8B, FBXL5, C2orf76, CCDC24, OR4C15, GAK, KCNG2, ACER3, CREBRF, PRAG1, AMFR, C1orf159, ZNF780B, SNHG32, CFAP119, CLDN12, ANKRD36, UCHL3, COASY,
UBE4B, APOBEC3D, TCEAL9, FYB2, TCF25, SLC48A1, NUP205, ZC3HC1, FUBP3, DROSHA, WASHC5, VCP, PBX2, PIP4K2C, ANKRD61, AMPH, CCL8, DLGAP5, CLIC6, PLEKHA2, UBXN11, SLC6A1, HPGD, RNF44, PGBD2,
CPED1, CUL7, SLC25A20, DUSP1, KCNJ5, SLC26A6, TMTC2, ZNF385B, APH1A, SALL1, SLC35F2, B3GNT9, PPP1R1B, RPGRIP1L, VPS37B, SLC2A14, KLHL41, ADARB1, NBEAL1, YWHAZ, DNAL4, AARS2, COMP, SNORC, ZFAND2A,
NEDD4, ARHGEF35, SYNM, REG3A, SPTBN1, ADCY4, LLPH, NOC4L, KIAA0753, DERL1, TP53RK, KHK, TAX1BP1, PIAS4, EIF3M, CSDE1, CHRNB3, C10orf88, ADI1, SRRM1, GNG12, CD300LD, MFAP2, ATP6V1D, UBP1,
FZD6, RBM20, RABGAP1, IFI27L1, PTGDR, HOXB2, CCL17, MEGF9, COA3, ZNF610, FRMPD2, IZUMO3, AURKAIP1, MRPS24, APLNR, ZNF407, WNT7B, RIN3, MTCL1, DSE, FZD7, ENHO, GLB1, SLC7A6OS, MRPL4,
JOSD1, FCGR3A, TAAR1, MITD1, CAPG, SAMD4B, PPIB, VIRMA, WDR18, D3DNK7, GRID1, HEPACAM2, DLC1, BMPR1A, KCNJ6, ADGRL2, ARV1, IDI1, FBXO11, SMPDL3B, SCO2, NUDT5, XAGE3, IL16, RNF145,
STAT5A, TRIM17, LAMA1, INPP5E, NTRK1, GADL1, ZSCAN31, TMEM14EP, MRPL54, PRELID3A, ZBTB9, ECI2, HOXC5, XPC, PXYLP1, RPL10A, EFEMP1, ZBTB47, ASL, LPCAT4, SLC35E3, PTP4A1, CAPN12, C6orf89, ACP1,
ECI1, FRY, NDFIP1, CDK14, CTDP1, SLC12A9, XCL2, RNF149, C1orf174, TTLL4, LRMDA, LOC100131514, ING1, RIDA, EZH2, TUSC2, CHRNB1, CASTOR1, C19orf38, HPGDS, SS18, ABHD18, PATJ, CCDC27, BCL2L14,
OLFML3, FTH1, ST8SIA4, CIROZ, TNRC18, MRM3, ADGRA2, SMAD7, MED29, METTL16, TRMT11, CDC25A, IL12A, SF3A3, TMEM50B, CDRT15, ERP29, GOT1, ERCC1, TMEM11, SSRP1, RNFT2, SLC30A4, AOC3, EEIG1,
PUDP, SLC25A15, ISY1, TMEM106A, NPL, LIN28A, MRPL33, ZP4, PTMA, SLC35A1, FGD5, FGF3, NGEF, SCGB2A2, SIPA1L2, TEX29, SNX19, SYNCRIP, PGLYRP4, MCC, PLBD1, DUSP19, TMEM150A, UBAC1, RYR1,
SRGAP3, H2AC12, TMTC4, CENPU, UVSSA, ABL2, ARRDC1-AS1, ORAI1, NBEAL2, FAM3D, TNFRSF10C, LINC01600, HSPA1B, VOPP1, PRSS1, TCP10L2, LRIG3, ZNF473, ZNF561, CSTB, STAT1, GGT7, MED6, KIF3A, THRAP3,
LOXL1, OSMR, ZNF717, RFNG, ROPN1B, DLX2, METTL14, MOCS2, NSUN2, MTRR, MAST3, INTS11, KIN, ABCG4, NDUFS4, UBE2S, PAN3, PDCD10, ULK3, RPL27A, TARBP2, CPSF3, GALNT2, CACNA1I, SGIP1,
TMEM121, JAG2, PIR, RALY, UAP1, NR4A1, KCNS1, NIFK, XAGE5, GLS2, DTX3L, FGF4, ADSL, FRAT1, TMOD3, CENPF, CFAP144P1, ACSL1, C16orf86, GLCCI1, AMOTL1, MVB12B, STK10, LAIR2, MBD2,
TRAPPC3, PPP2R2A, TMCO4, KDM4E, TXNRD2, TIPE1, TAF3, RNF113A, SYTL1, KRR1, TMEM167B, IL24, LTBP3, APMAP, TBX21, CRTC2, TRIM68, ZNF182, NPIPB3, KIFAP3, TM7SF2, ZNF624, ACTR3B, SNAPC4, PIAS2,
ARHGAP15, ATP2A1, FAM217A, ZNF566, LARS2, SLC10A7, U2SURP, TFPI, EPHA6, STXBP2, VSTM2L, LRCH3, ING2, HNRNPH2, C18ORF21, MRPL45, LRRC45, IQCC, RGS7BP, EXOSC4, KDELR2, ATG4A, TMOD2, COL3A1, GPR63,
FEM1A, KNOP1, ARHGEF4, OTUD7B, INF2, MARCHF6, MIR646HG, INSR, MRPL23, ZNF174, LINC03122, B8ZZY5, PHLDB2, EIF3H, SS18L1, POMZP3, BUD23, LL0XNC01-19D8, SERAC1, ELF2, SLC5A3, SKIC3, TLR8, DYNC2H1, ACTC1,
PTH1R, MBTPS1, USP35, PRRC2B, ZFAT, WDR12, CHMP2B, PDHA2, PGAM2, PTK7, SIRPB2, PCCB, WDFY2, POLK, PARN, KCTD9, SKIC8, OPTN, MPEG1, ZNF835, VPS35, RUFY2, NPC1, FAM13A, EIF2A,
BBOX1, ANKRD20A4P, PPP1R12A, TAF6, RAB39B, FRMD4B, PSEN2, GREB1, DPPA2, SIT1, ACSL4, LSM3, WRAP53, TRIM2, ABCG8, RAB3A, IL37, RNF182, TSLIG3C, PSMD2, CPNE3, NCOA3, LNPEP, MALSU1, NFKBIZ,
MTSS1, DOCK9, UBQLN2, CHCHD5, LYST, ZNF302, CCDC77, TMEM70, MRPL20, CMC2, AASDHPPT, NECAP1, RTF2, UBL4B, CTBP1, RPL41, PARP4, CD84, ACTR1A, TSHZ1, TEX47, NEK2, ATP5F1C, GPR173, MYMK,
TRIP6, MAML1, HRNR, HOMER2, CHMP3, MUC3A, EXT1, ABHD12, TAP1, ADAMTS20, UBFD1, FOXP3, TUBA4A, BCHE, RBIS, ELP3, SRP14, RWDD4, DMRTC2, ANP32E, BTBD8, GSTM2, THG1L, ACSS3, THAP2,
AIP, HGH1, BAALC, TCTN1, LMO2, RWDD1, PRDM8, TAFA5, HOXA6, MUS81, KRT10, PPP2R1B, ZNF212, CHIC2, TRIQK, TP53INP2, ADD1, LUZP1, HNF4G, NAPG, YIPF3, B9A019, DARS2, NRG4, OSR2,
CCDC7, YTHDC1, HLA-DQA1, AATF, GPER1, NMT1, MAGEE1, SLC24A1, YTHDF1, CC2D1A, PDYN, NPY1R, TDP2, TRNAU1AP, PHF5A, DAB2IP, TMED5, TOR3A, SMIM29, ZNF704, PHC2, SRRD, MSRB3, IRAK1BP1, TNFRSF18,
UAP1L1, YOD1, TMEM132C, PLEKHG2, ARMC8, M6PR, ANKRD30B, INTS10, YY2, LRRD1, UTP23, ST14, PLXDC1, RASSF4, SLC6A16, SYVN1, RPSA, TCERG1, KCNA10, EFTUD2, BMERB1, SORBS1, PPWD1, SPIN1, ZNF668,
BBOF1, DIRC1, ANK1, LPAR1, DDC, ENTPD6, ABCC10, A2A3Q1, SLC45A3, EDN3, BAIAP2, PLEKHB1, CEACAM21, BRAF, SMIM8, TBX5, UPF3A, DYNLT3, HELZ2, EIF2B5, ZFP69B, GIT2, TLNRD1, MED9, MOB3B,
HOXA4, SOX18, CHADL, YEATS4, KCNMB4, KIF9, NLGN1, OR52I2, ZNF74, CCDC66, THYN1, AFTPH, PTK2B, SIGLEC5, TAB2, PHACTR4, NEK1, DTL, PTPN18, CPA3, ZNF35, LZTS3, PLOD3, ELOA, DNAJC8,
ACCS, NHSL1, SDC3, DCAF4, TXNDC15, DIRAS2, GALNT8, STX3, ABCD3, MAN2C1, DSCR8, CIMAP3, ARL8B, WDR93, ARHGAP19, ICAM1, HS3ST3A1, PARM1, CSRP2, BEX3, ADRA2A, ZNF789, SH2B2, IRF9, OAS2,
NLRP1, OSBPL10, CHST2, HSD17B7, ANKRD16, ING5, FBH1, PLCB4, SLC35F5, ADGRG2, MFSD6L, QKI, TSLIG2, TPO, TMEM231, OOSP1, SLC12A8, GRINA, OSM, GADD45A, CACNA1E, THEM4, GPR88, HERC6, COLGALT1,
LMO7DN, YIF1B, LIMS2, H2AC7, OBSL1, MCF2L, SLC35H1, GALR2, BTK, ZNF655, OBSCN-AS1, SYF2, YIPF2, CASS4, CD48, MCOLN2, ASCL3, MYO1E, VKORC1, ID3, PSMA2, THUMPD3, CCDC15, TBC1D32, NUP35,
LIPJ, ASCC2, TK2, CCDC198, CIMAP1A, C10orf62, MCU, RBM18, STS, PRDX2, METTL17, SH3BP5, KCNN4, PWP2, SCO1, NPHS1, SHISA4, GPD1, KCNMB2, NFE2L1, PPM1K, TMED10, PCED1B, TBL1Y, CD93,
PKNOX1, RNF168, ST3GAL5, PITPNM3, ARL13A, LRRC27, DFFA, BHMT2, SNAPC1, PIGU, PDE6D, FRYL, RMDN3, SMARCA4, DIMT1, FAM76B, S100A8, RO60, ABCA9, NBPF15, PIBF1, BCL9, CEP78, AMMECR1L, SYT6,
GRB10, POMGNT2, SLCO4C1, MAFB, SNRPE, SF3A1, C5orf15, DAGLB, SLC35E2A, TACR1, CENPK, PTGES3, EPS15, RMDN2, CSF3R, RARS1, ORMDL3, SLFN5, FBXW4, CHI3L1, C6orf118, RPL12, DDX17, APTX, KIF13A,
NRGN, SRCAP, CTDSPL2, HSPBAP1, UNC13A, GPR137C, MTRES1, ABCF1, SLC6A7, NCAPG2, MEX3D, CCDC121, ZNF507, LOC152586, RTL8B, NIPA1, SET, GK2, SERP1, CCT8L2, TSNAX, FZD8, ZNF695, CCDC85C, ASPHD2,
ZNF304, ACKR1, ZNF37A, B3GNT1, CEP57, PI4KB, LOC100653515, N4BP2L2, CREB3L3, C14orf119, TMEM259, LDHA, STIL, ODF2, YPEL2, TRIM32, HS3ST2, TAFA2, NKRF, CXorf66, CNTRL, ZC3H11D, MYH10, RAB6C, PGAM4,
MUC19, TBX19, MYBL2, CNKSR2, SSH1, AREG, RER1, CA11, PPP1R36, ITK, TSPAN32, KDM4B, TNFRSF10B, OMA1, ZSWIM4, TMLHE, AGO1, CHRD, TACC1, TRIM56, SPAG5, VEGFB, ACAD10, HPD, CCL1,
ACSL5, RBM45, SEPTIN2, CNKSR1, NR2C2AP, JAK1, METTL15, GNG5, SEPTIN3, DERL3, AGT, CAV1, CSF1, PLEKHG4, LAGE3, UBA2, LMO4, KIF25, KRT36, GNGT2, SPAG7, ATP6AP2, NR2C1, TAF5, POGLUT2,
OLFML2A, MAP3K21, GATD1, MPP7, SIX1, H3-3A, PPP2R2D, SLITRK6, DNAJC11, ZNF146, SEPTIN11, TLCD1, GPAM, FBXL12, CAST, HNRNPH3, SNX18, TRIM24, ATG5, ZNF460, LYNX1, METTL13, ZNF726, STARD5, ZFP64,
CLSPN, HNRNPH1, IRAG1, DIDO1, PLXNB1, USP14, NPHP1, GRAMD2B, RAB2A, ASPDH, WASHC3, SPTSSA, NGDN, SNURF, ZBTB8A, LRRC56, RRP7A, TXNDC5, SOCS3, CNTROB, THBS1, SHQ1, MED11, SCIN, C1D,
TRIM63, DTD1, POLR1A, TNFSF11, CCAR1, TM6SF2, HNRNPUL1, HBB, RRP12, ANKZF1, PDLIM7, TAF13, TNRC6C, MPHOSPH9, MAGOHB, PKN2, NME6, LINC02875, LINC02868, FMN2, SHB, TBC1D24, PABPC1L, VDAC1, PPP1R15B,
FUBP1, CD36, TICRR, PITRM1, CSNK1G3, KCNS3, PPT1, VPS52, PRUNE2, SRSF6, C2CD5, ELAC1, NKAIN1, PODXL2, CTNNBL1, WDR3, RBM27, FH, SHF, STRBP, CCDC160, CREBL2, SSB, LHX6, LACC1,
ATXN7L2, PDSS1, APBA2, AAK1, SH3RF1, TCF7L2, CCDC126, NBL1, IFITM2, TNC, QSER1, EDF1, GIMAP8, ALG5, BMAL1, ZNF41, SLC60A2, KLHDC1, H2AX, CNTN6, TMEM45B, DVL3, VPS29, PAFAH1B1, FAM177A1,
TDRD5, ATRN, EIF4E2, KCND3, CLCN4, MRI1, PRR11, MINAR1, TBPL1, TMCO1, BST2, RAB11A, ABHD11, MBOAT7, CHL1, FGFR1OP2, FKBP10, SOCS6, PRXL2C, OXTR, CCNG1, EYA2, XAF1, SSX1, SLC2A12,
SMARCC2, KIFC3, UNG, NMUR1, CDK6, PIGQ, AHI1, CEP76, RPL13A, CLMP, GMCL1, LIFR, ZNF585B, MAGEH1, IGF2BP3, TMEM107, DNM1L, RPS17, TMEM65, CEP63, ZNF138, RBM11, AHCTF1, NHERF2, DNAJA2,
HAAO, TIMM23B, TCF7L1, FBXO16, SFMBT1, HPCAL1, EBNA1BP2, DUSP5, ZNFX1, NSF, TDO2, SETD6, TTLL8, HUWE1, TUBG2, OTP, GOLGB1, SMYD5, CREB3, EIF3K, ZNF195, CYB561D1, GPR160, SLC37A2, REN,
TMEM50A, MAP2K6, DEK, SIGLEC8, SCN7A, BTBD1, DIS3L2, FAM91A1, ZBTB6, LENG1, GAREM1, DENND10, TSSK3, NUP153, SLC35G1, SYT17, SNRPA1, DCTN5, RALA, TSC2, HECTD4, OR10R2, RPP25L, DLL3, BARD1,
BRINP3, CENPS-CORT, REG1A, EEF1D, ANKRD24, ZMAT5, EXOC3L4, ATAD3A, PDE11A, ERC2, MEN1, ZNF326, PRMT7, A2BGT6, FKSG49, NMD3, KCTD12, TMEM86A, RIC3, CALHM6, CLPTM1L, DLEC1, COX16, TFE3, ITGAE,
GSK3B, PDE6G, CNRIP1, DPT, FAM20B, PEX2, CFLAR, ITGB1, ARHGEF5, MINDY3, PPP1R13L, CAPN10, H2AC11, SCNN1B, NUDT4, PUS7, EFHD2, RGPD6, TAOK3, ALDH4A1, CHPF2, CPE, TRPV2, SLC7A2, ZNF148,
AFP, NOCT, LRRC47, CIDEC, SLC5A6, PI16, NOSIP, SPR, INO80, CDIPT, FAM47A, PRKAG2, MASP2, TMEM26, TRIM38, GOLGA7B, UBXN4, FIZ1, KCNJ12, DNAJC19, CABLES1, PSMC4, DHRS7B, GRM1, TXNIP,
HPSE, SLC24A4, LRTM2, KIF26B, WFS1, MIB1, GOLGA4, ZNF629, PTPRG, PIWIL4, ABCC11, EEF2KMT, HNRNPA1, ZNF433, NT5C, MYNN, PLEC, CD83, WDR83, MAEL, ZNF570, GPC5, CEP20, FSCN1, PIAS3,
GRAMD1B, OSBPL7, ANKRD39, RNF6, VBP1, CIB1, POLQ, ZKSCAN4, NDUFB11, MKKS, CHM, SDS, ARNT, RAVER2, DNAJC14, GHSR, CEP104, ACSL6, ZNF200, CRISP1, TNPO2, NMRAL1, FBLN1, TINAGL1, TRIM59,
HSPA2, OTUD1, SNRPC, STAC, ELN, ZNF45, ELOA3P, ZNF613, EFNA5, LAD1, PQBP1, RTL8C, VRK1, FBXO5, ABCA1, SLMAP, C1S, RMND1, UBA5, FAM43A, RRAGD, IL10, SPCS2, PPP3R2, LAMA5,
APOBR, GLIPR2, GLT6D1, ATF5, WDR36, ORAI2, CACNA1H, ADAM8, KCNG4, TAPT1, MSRB2, C11orf24, LRRC4C, PLVAP, PHC3, COPS7A, OCA2, MT-ATP8, SNX2, WDR81, RPS29, ZBED8L, GNA15, C1QL2, GPSM2,
TEC, DLG3, SLC22A5, YLPM1, CDH5, CDON, DCLRE1B, NTPCR, RBM14, NOP58, PLCB3, MELK, CLCN3, P2RY8, PDCD5, DDX60L, RNF144B, FTSJ3, ZCCHC4, RPRD1B, NPY, ENY2, GCC2, CRACD, C15orf32,
LRRC49, RAB3GAP2, Q9NXN1, CACTIN, UPP1, CFAP300, TCTN3, SSTR3, TMSB15A, FBXO2, ST3GAL3, CKAP2L, PNISR, FABP1, LMBRD1, GNAS, SULT1B1, POLR2L, NUDC, DYRK4, DPY30, TP53, WIPF1, C1orf35, DKFZP666M039,
ATP1A1-AS1, XCL1, TBR1, HLA-DMB, GOLGA6L2, EGR4, ITCH, OR2D3, RPUSD4, CDC42EP2, GRM4, XRCC3, DNAJC7, LRRC32, LPA, HEATR1, NID2, ALKBH5, PSMD5, DHODH, CDK2AP1, ABHD14B, SYNC, FAM110A, CHFR,
FUT4, MAGED2, NAP1L5, TMEM215, DCUN1D4, CCDC175, PRR15L, AHNAK, SLC2A9, CDK20, A4D104, UTP3, NELL2, POLB, CST3, SMC5, TMPO, TTC21A, GATA4, UFL1, RFXANK, TCOF1, PPP1R35, ELOA3BP, PANK1,
AP3S1, WDR87, CCDC85B, LSS, NSRP1, GLRX5, DDX19B, SCAPER, ACADVL, PPP1R12C, GPR139, MBL2, WARS2, COMMD7, LNPK, ZNF93, DCBLD1, SLX1B, ZDHHC19, PFDN4, PLA2G4A, REC8, RGL4, ZNF860, MMAA,
H7BYB4, SEC61G, C4BPA, ZNF775, JPT1, BPNT2, ADAMTS13, LCK, ETFA, FGF18, LIPG, CPVL, NCBP2, ZIC2, TMPRSS4, PTGS2, ZNF219, CLEC4D, GPAT3, I3L0H9, COX8C, PCDH1, UBALD2, GAS6, TRIM37,
APOBEC3H, SLC9A1, RTF1, COA4, ZFYVE28, PCDHB7, ACOX1, LINC03042, KCNK5, ANKRD30A, CLK2, MSL1, OR51M1, PEX1, DMTN, RNF123, RUNX1, ZC3H4, RFX3, RRBP1, TSKU, ISG20L2, ADCK5, PLA2G2C, FLYWCH2,
STK33, HMGB2, RFTN1, TMEM127, SNX32, ZSWIM8, SNRNP25, NUP98, NUP107, SYT14, DDRGK1, NEMP2, SLC12A2, AZI2, GPC4, PID1, FAM24B, FAN1, PROM2, AGBL4, ZNF662, NDN, RBMXL1, DCTN2, ELOVL7,
ZMYND10, CLCC1, MSH4, NAA60, GJC3, C4orf36, RASAL1, CAPN1, ANKRD44, HIF1A, SPTAN1, OPA3, DRC10, YPEL1, AL592170, HPS6, NAP1L2, CLASP1, DUSP18, UNC93A, C11orf58, NECTIN1, LCP2, PRKCD, FAM153A,
TMEM164, TFPI2, RBM28, ZDHHC9, C12orf71, HTATSF1, YEATS2, PCDHB4, SRSF1, CAPRIN2, ZNF521, SLC15A5, KTN1, SLC35B3, CAPN14, PRKACG, I3L2F9, ZNF550, PSEN1, DPH3, ERMARD, FBXL7, GSR, MBIP, TJP2,
GSS, NIPSNAP3A, ZNF592, ATP5PO, TMEM116, ACTL8, DNAJC18, PIP5KL1, POLE4, RPL36AL, FRG2B, PKP1, PCBP4, MSH6, RPS6KA2, SLC23A2, RNF17, ABR, TPR, AANAT, ZUP1, YY1AP1, IL33, CA13, UVRAG,
VIPAS39, TMEM156, PSAPL1, RTN4RL1, ZFYVE21, TGM7, DSC2, SLC25A27, BDH2, L3MBTL4, EEF1A1, SDHB, POLR2J, CCDC112, TOB1, PRMT8, TNIP1, PBK, ZNF785, ADAM22, RANBP1, FAM120AOS, FBXW2, NOTCH4, SLC43A1,
RTN4IP1, YWHAE, CKAP5, CDH23, CENPI, EXOG, TBX4, NFASC, R3HCC1, CRABP1, NEK8, TSC22D3, DUOXA1, BCL11B, NUDT17, ZNF567, PSMD4, HVCN1, DMAP1, RHCE, SHFL, GPRASP1, INPP5A, GADD45GIP1, GCOM1,
TMEM243, RALGAPA1, ESPN, CAVIN1, ZNF646, VMP1, DTNA, CRLS1, RPL23, DDX50, COX10, PSMC6, MRPS16, DCTPP1, NUP62, IMPA1, TGFBRAP1, RNF38, TGIF2, SANBR, SMARCD1, TASOR, CDH13, PRCD, MOB1B,
FXR1, RHBDD3, ARRDC1, IGIP, WNT5B, SORBS2, TRA2A, TBC1D17, DNAI3, PHAF1, HYOU1, SERINC2, CTPS1, SKI, GOLGA6D, CCL19, ASB6, LRRTM3, ELL, TENT2, MPZL3, CXCL12, COX5A, ALDH1B1, EIF3I,
SPTA1, KATNBL1, CPNE8, FILIP1L, AKAP5, TUBA8, USF2, SLC33A1, MRPL58, IL36R, EIF2B3, PLD2, MYC, RIMBP2, GSDMB, NRG2, ARHGAP24, MRGPRF, LPL, LMX1A, SPIRE2, GTF2B, CXCL14, RGS16, FBXW9,
AFF4, NDE1, ABHD15, ANXA13, SUN1, VMA21, HFM1, ERBB4, FBXL22, COL4A1, HMX1, IFRD1, ZNF565, TGM1, PFAS, ACVR1B, ZCCHC14, PSENEN, CCDC137, HK2, GPR153, PTPN14, C8orf48, TRIM64C, SUPT16H,
MIGA2, SULT1C4, SNX4, ZNF155, ZNF43, SLC35A2, ABCB7, TRAT1, OVCH1, USE1, NFATC1, ARHGAP4, THOC7, IFNB1, Q9H3C3, SDC4, ACAA1, SLC6A3, ERV3-1, FRMD6, GUCY2F, CBFA2T3, SGCA, CEBPZOS, TGM6,
SAXO6, HRAS, IRS2, NONO, UBE2F, SYNE1, SAP130, SHE, PTP4A2, XKR4, CDHR3, PGS1, MAP3K13, SNX25, GRB7, GSTP1, RPL6, ZBTB21, IPO4, ZSCAN4, MRPL28, KLHDC7B, EGR1, HOXC6, DYNC2I2,
DUOX2, OTOP1, ERMAP, UTS2B, ANKK1, NUDT12, GULP1, BSPH1, SH3YL1, KDM6A, ACADM, Q5XPU7, INPPL1, AHNAK2, PLAAT4, ELL2, FUS, SHTN1, COQ10B, TTC21B, TMEM123, ITGA1, EFNA2, ELAC2, ARHGEF38,
RPN1, STEEP1, TRAK2, MVK, GSDME, OR10V1, STK32C, HTT, VPS13C, WFDC3, BEST3, ROM1, DAP, TNFRSF14, NICN1, MPST, PRKAB2, IFNK, CENPC, NF1, IL20RA, FBXW7, MPI, MAPKAP1, SRGAP2,
OFD1, PRR12, MORC2, CILP, WDR62, PHAX, FUNDC1, HSPA8, INSIG1, SPCS1, NKIRAS1, DIP2C, DGCR6, KAZN, ZNF609, ANKS1B, TRAIP, NOL4L, RTN4RL2, TTC33, TRIM69, BPNT1, LMTK1, MCIDAS, STARD10,
ZNF441, RYR2, ADCY5, EEIG2, GEN1, ZNF358, DNAAF11, RHBDD2, PGF, MMADHC, ECD, PPIA, BCAR3, POLR1G, SMO, MRPL22, CIAO1, SIRAL1, CHP2, SMCO4, ZNF382, ALKBH6, RPL13, UBE2E1, ZNF175,
BEND3, SLC29A2, DOT1L, CDK1, NRARP, PRMT5, ECHDC2, TRIM43, LIG4, ZNF415, MEGF6, NARS1, I3L0A6, TMCC1, PTPN13, RETSAT, SLC25A39, NUDT1, VPS37D, PFKFB4, CTTN, DDX39A, APBB1IP, STAT5B, TDRD10,
CLRN3, ZNF90, DHX36, MCAT, PIK3C3, ACTG2, RORA, CEP290, C2CD3, TNIP3, NME4, ARIH1, SNX9, COQ7, SMG8, KMT5C, TP73, HEXB, PROKR1, ALDH1A2, SHH, RHNO1, LARP4, ARMC10, AGPAT5,
RAC3, FFAR2, MCM10, CCDC144A, ZSCAN18, DXO, CAD, YP021, NCEH1, NFKBIB, SEMA4F, MEF2C, TOP2B, NOMO1, ATP5IF1, IGFBP7, LIPM, ATP8B4, LRP3, CLN3, FOXP4, AMPD2, SIRT3, RABEPK, CEP89,
FCRLA, HS1BP3, PDXDC1, REXO1, FERMT2, REST, SPOPL, PHYH, FAM227A, PCSK6, TOX2, TNPO3, ZNF514, CDT1, VCY1B, SERTAD2, WIZ, NAP1L4, CAP1, SKA1, LPP, BST1, SF3B3, PFN1, MYOZ1,
NSMF, HEATR5A, PUM2, OLA1, OTUB2, PKDCC, HCK, PRDX5, FAM111A, SRM, SCGB2B2, PNCK, TOP2A, RTL9, NEO1, RASA4B, DDX23, EPAS1, CPSF1, CEP135, ATG2A, TUBD1, FOXF1, ARHGEF39, NNAT,
MAP7D1, HAL, CHTF18, CLPS, LOC100288336, APRT, ERN1, CLK4, ZZZ3, TLL1, MED15, PLIN3, ADAM28, KLF12, VPS41, TNFRSF10A, SLC9B2, RMI1, KNSTRN, HADHB, CMSS1, MEOX2, ZNF3, OR2A7, ANKRD13D,
EMP1, RBM48, KANK2, HAUS1, FAHD1, RHOC, ROR2, ZMIZ2, MED31, PDE2A, TLR5, MRS2, FANCC, NDUFAF6, PPM1M, CCDC124, NKX6-3, PGRMC2, GBGT1, HTR7, ALDH18A1, UQCC2, SLC25A53, UBE2D4, PGRMC1,
ESRP1, KLK13, SSX5, PCMT1, MAPK4, NDUFA6, LRPPRC, EML5, Q9UHS9, SELENOI, SSC5D, MX2, CASP9, CHPF, SURF2, CXADR, COL17A1, POM121L12, FSD1L, CREB3L4, THADA, CLK3, LILRA4, ARMC1, GDPGP1,
ABHD3, PDE12, BBS2, PLEKHO1, CCN2, APOL6, ANKRD22, ZDHHC24, GRK3, H2BC14, PAXBP1, SRP19, PPP2CB, DYNLT2B, DEPP1, ATXN1, SLU7, PHIP, TMEM144, PRCP, NMNAT2, MEST, LIPT2, PMEPA1, MTFR1,
DGAT2, PSMD3, PROSER1, PACRGL, RALGAPB, SLC52A2, SLC39A5, FCGRT, DNAJC1, ZC3H14, KREMEN1, TRMT112, RNF103, ZSCAN5C, EGFR, CHRM2, GIMAP5, NNT, ABCC1, MYL9, AGGF1, NCR3LG1, ZNF33A, A6NFM0, PRKCI,
SENP6, ZNF652, RPS12, FKBP2, DCAKD, TM9SF1, ATP2B2, MIS18BP1, CRY2, CHD6, KRT8, APLP2, TRIM11, FAAH, RRAD, LSP1, CDS1, PEDS1, FGF1, DNAJC25-GNG10, MTBP, ARL15, APOC1, RAB27A, ZSWIM1,
APC, TDRP, LMLN, FANCE, TKFC, ARL4A, NOX4, NDUFAF1, PPP2R2B, UBA7, EI24, ZNF211, TMEM184C, GAD2, NCOA6, IL4R, RBMS2, RPL22L1, KLHL36, MSN, UFM1, COMMD1, OR10Z1, EIF2S1, ARL4C,
C8orf44, DSC3, WDFY1, PHF12, MED14, ELMOD1, SLC71A3P, NOL9, PER1, TBCB, NDC80, DRICH1, PTCHD4, PHKG2, FAM78B, IRF4, TRAF3IP3, TMUB2, CYP2R1, RPL24, GREM2, DVL2, ELF1, TIMM8A, CTNNA3,
RGS10, C19orf18, FSIP2, DHX32, CNN3, MZT1, CCR4, FAAP24, TCEANC2, OR51J1, G5E958, TIPRL, IGDCC3, TMEM161A, TSLIG1, ELK3, RCAN2, RTN2, MEIS1, CD33, PMPCB, GTF2E1, LAP3, KSR1, MTURN,
GJC1, EVI5, NR2F1, TBC1D12, MT-ND4, ZNF181, CFAP298, PLAGL1, ZSCAN16, CASP3, SF3B6, MITF, NDUFA1, SLC7A8, ZNF557, PIK3CA, INE1, LRRN4CL, KRT20, RBM15B, RNH1, OCM2, GSTO1, PRMT1, SCOC,
CDC14A, CLCN6, CRTAM, GPRIN3, FAM110B, BTBD6, SRA1, RPP40, UBA1, KIF27, DPY19L3, BHLHE22, ZYX, AKAP11, H2AP, HGF, SSBP1, RBM34, DHRS12, MBNL1, OR5T2, UBAP2L, IER3IP1, DYRK3, STYK1,
GPR55, ZBED3, SNAI1, HNRNPL, STAB2, TRIM65, DEFA6, CACNA2D1, RBP7, ATXN10, NOL4, ARHGDIB, SLC7A1, FAM81B, KIAA0930, SRRT, PLSCR5, TMEM234, ABCB4, CNPY3, GOLGA6B, FAM221A, FRZB, AZIN1, UBTD1,
H1-1, ABI1, GM2A, ATG101, GZMK, KIRREL1, GPX1, LYSMD2, KATNIP, FXYD7, TMED1, DENND5B, PIGO, BPIFC, KRTCAP3, GGNBP2, ORC2, PMM2, PRRC2A, MYLIP, USP53, NAMPTP1, P2RX5, RILPL1, SYBU,
KLHDC8A, CSTF3, TBC1D9, VPS4B, CXCL1, TOM1, NAV1, MTRF1L, GNAL, SLC1A3, KLF17, GANC, CHIA, B8ZZR3, R3HDM1, GPALPP1, PCOTH, SLC39A13, TRMT2B, DDOST, SYPL1, TRIM52, MED13, MAST2, PSMC3IP,
MARF1, PPM1N, ARMCX1, CHPT1, LMO7, ELK4, LATS1, CYP7B1, ARL6IP1, SLC6A14, NUP85, BEND2, CTDSP2, DNTTIP2, CD163L1, OR6K3, PAWR, BCOR, SVOP, SPG7, SBSPON, MAGI1, RIMKLB, SPATC1L, ETV7,
GPATCH4, DDIT4, AGAP3, PIN1, CEMP1, TNFRSF10D, A8MW02, PDS5A, LINC01560, CPAP, TMEM94, RBBP8NL, ENPP1, PPP4R3A, SLC2A1, LACTB, LY96, GPR17, GPHRB, MX1, ARHGEF10, CCL2, PITPNM1, RLN3, SYCP3,
AKR1B1, CLMB, NDUFA5, RPL26L1, CD209, MAB21L3, APOL2, RNASEH2C, RIPOR2, RAB22A, CD8A, TC2N, BAZ2B, LRP11, ARMCX2, SDHAF2, NT5DC1, ELMO2, SLC2A4RG, COMMD3, JUND, TMEM14A, OASL, EPM2A, CADM1,
C19orf53, DPF2, IL10RA, PLB1, PTPRQ, CCDC142, THRA, ZNF511, B5MC12, PROKR2, ACTR8, IFFO1, TBP, BRI3BP, USP22, UBQLN4, TIMM50, NDOR1, PTPRCAP, ITFG2, SLCO2A1, DYDC1, SCARA5, APOH, KCNQ1,
PYROXD2, ZNF446, STT3A, RBL1, SLC35A4, ZNF707, FANCB, FGFBP1, GNAI1, KLB, ATP5PD, URM1, ZNF586, GOLGA6L9, NIM1K, HEBP1, QRICH1, PREX1, CTRB2, CLCN2, NADK2, LOXHD1, TSPAN17, ZNF280B, PALD1,
ZMYM4, AKAP7, SLC6A13, VNN2, DACT2, CYP2E1, DEUP1, GPC3, Q9H3B6, SRSF4, CHST10, IFT25, PPP4R2, CHD8, CBX1, GRSF1, ARL5B, SLC35F6, ADGRG3, SUPT7L, IPO13, EIF4A2, RC3H1, CASQ2, ZNF322,
ZNF513, SRP68, PHLDA1, GTPBP6, NFAT5, SLAMF1, PRDM2, ARLN, TIE1, FIRRM, MON2, TMEM170B, GRPEL2, USP4, EEF1A2, CSKMT, USP40, ARHGAP26, SMARCB1, SLC25A10, ELP6, ASPHD1, VPS39, FAM222B, DENND2B,
ST6GALNAC4, NUP54, KBTBD2, ATP1A4, CYSLTR1, DUSP12, CIDEB, MTHFD1, GPATCH3, ZNF574, LINC02909, RAP2A, CTSA, ATP5MJ, ZNHIT2, RNF26, PRPF40B, CD96, PIK3R2, ICAM3, CFAP61, TRPV6, XXYLT1, MCF2, POLR3A,
CNOT3, RBKS, DNAJB14, CFAP144, SLC38A11, NBAS, TMTC1, FBXO4, UCP2, PRPF31, PCBP3, MYLK4, MISO1, RABL3, POLR2E, COL6A3, USP17L21, ECH1, JMJD1C, CAMK2N1, LAS1L, C11ORF48, SNTB1, KCNK6, SIVA1,
TUBB4B, SLC4A7, EPCIP, MYLK, C9orf78, CLDN7, PCM1, ADAM19, ZNF169, BTN3A3, CUX1, CYP2A7, POTEG, HNMT, CISD2, ANKRD33, SLC4A4, FLJ20373, PCSK9, COMMD6, ZKSCAN3, NUP37, TNFRSF4, ARAF, SIGLEC15,
FOLR2, ARL11, ODAD1, MROH8, SDR42E1, NDUFS7, UBAC2, SMU1, ARID2, VASH1, MAP2K3, ZNF395, NWD1, DOK3, RECQL, PLCXD3, TIRAP, FPGS, RPL31, MYH7, CCL3, GALK2, MAP3K10, LIPT1, ALG12,
PTCHD3, NPEPL1, SYT11, IRS4, LYPLA1, MMP15, SF3B5, FAM241A, CEMIP2, QTMAN, TM9SF2, PATZ1, PCGF2, RANBP3L, SLC30A2, YBX3, GALNT3, USP18, TIGD3, MRPS11, ABAT, RBCK1, F2RL1, TBC1D22B, SNRNP48,
SPINT1, MCCD1, CUL9, PLA2R1, WDR31, F6X152, C5orf34, FAF1, GGT6, MNMIP1, PEF1, WRAP73, IFITM1, SCAMP3, PTP4A3, CMC1, JAK2, RUNX2, GPCPD1, ASB5, ORC4, ACTR2, AGFG1, RACK1, NCAM1,
ZNF483, LLGL2, ADGRE2, FBXL14, BBLN, TNFSF12, IPMK, PNPLA6, ITGAV, PRRG1, MOGAT1, ZNF836, ZNF497, ZNF709, GLRA4, CCDC63, PRSS54, ANKRD54, CARS1, ABRACL, RPF2, CTBP2, RND1, SLC25A3, DAAM2,
PABPN1, ISYNA1, MLX, CEP55, TAFAZZIN, IQCB1, MVB12A, ACOT1, WWOX, CTAGE4, PCID2, EDARADD, TWIST1, ZNF461, GMDS, IQCJ, RAB11FIP5, ZNF318, NCAPD3, ARPC2, PPP6R3, HTR2C, IQCH, CXCR4, IL7R,
PFN2, RHBDF1, UBQLNL, TRIM28, ZFAND1, MAL, TSPAN9, ATP8B1, COPS3, SLC50A1, WDR64, TAF15, FERMT1, EIF4ENIF1, BAG5, MAP4K1, ARHGAP9, DZIP1L, POC5, WDR37, NECAB1, CD226, GBP2, SLC38A12, ENPEP,
SCAF8, BOD1, FAM187B, KHDC4, CD6, MRPS7, CCL20, DYRK1A, HDDC3, CLEC12A, GPT2, DHX40, GLT8D2, ZNF141, WRNIP1, HLA-DRA, HIVEP3, ADAMTS18, GALNT12, NPY4R, SYT15, GPR34, TAGLN2, MCTP2, SULT1A4
